Kinase: TNK2 (tyrosine kinase non receptor 2)
Species: Homo sapiens
Database: KEA3, ARCHS4.coexp library
Content: genes co-expressed with the kinase across public RNA-seq samples

Co-expressed genes (300):
ABCA2, ABCA7, ABHD17A, ABR, ABTB1, ACAP3, ADAM11, ADD1, ADGRB1, ADGRB2, ADGRL1, AGAP2, AGAP3, ANAPC2, ANKRD24, ARAP1, ARF3, ARFGAP1, ARHGAP33, ARHGAP4, ARHGAP45, ARHGEF1, ARHGEF4, ASPNAT, ATN1,
ATP13A2, ATP1A3, ATXN7L3, B3GAT1, BRSK1, BSN, BTBD2, CA11, CALM3, CAMK2A, CAMK2B, CAMKK1, CAMKK2, CAMTA2, CAPN15, CARMIL2, CARNS1, CASKIN1, CBX7, CCDC88B, CDK18, CEND1, CEP170B, CHRM1, CHST1,
CLASRP, CLCN7, CLIP3, CLSTN1, CLSTN3, CNTNAP1, CPLX1, CPLX2, CRTC1, CSNK1G2, CTBP1, CTXN1, DDN, DENND4B, DGCR2, DGKQ, DGKZ, DLG4, DLGAP3, DMTN, DNAJB2, DNAJC5, DNM1, DNM2, DUSP8,
DVL1, EFHD2, EHBP1L1, ELFN2, EML3, ENGASE, EVI5L, FAIM2, FAM163B, FAM193B, FBRS, FBRSL1, FBXL16, FBXL19, FBXO41, FMNL1, GABBR1, GABRD, GAK, GAS7, GDI1, GIT1, GNAO1, GNB2, GNG7,
GRIN1, GRIN2C, GRINA, GRK2, GSK3A, HCN2, HDAC10, HDAC5, HIP1R, HPCA, HRH3, IDS, IGSF8, INF2, INTS1, IQSEC1, IQSEC2, IQSEC3, ITPK1, JPH3, JPH4, KCNAB2, KCNC3, KCNH3, KCNJ4,
KCNJ9, KCNQ2, KCNT1, KCTD17, KIAA0513, KIF1A, KIF5A, KIFC2, KLC2, KLF13, KLF16, KMT2B, KNDC1, LENG8, LGI3, LMTK1, LMTK3, LRCH4, LRP3, LRRC4B, LRTM2, LTBP3, LYNX1, MAN2C1, MAP1A,
MAP3K10, MAP3K11, MAP7D1, MAPK11, MAPK8IP1, MAPK8IP2, MAPK8IP3, MAPRE3, MARK2, MED25, MEF2D, MGAT5B, MGRN1, MIB2, MINK1, MLLT1, MLLT6, MMP17, MROH1, MTSS2, MTURN, MXD4, MYO15B, MYO18A, NACC2,
NBEAL2, NCDN, NCOR2, NCS1, NDRG2, NDRG4, NEURL4, NGEF, NISCH, NRGN, NRXN2, NSMF, NYAP1, OGFR, PACS1, PACS2, PACSIN1, PALM, PANX2, PAQR6, PARP10, PCNX3, PDZD4, PHF24, PHYHIP,
PI4KA, PIANP, PIP5K1C, PITPNM1, PITPNM3, PKD1, PKD1P1, PKN1, PLEKHB1, PLEKHM2, PLPPR2, PLXNB3, PNMA8B, PNPLA6, PPFIA3, PPP1R12C, PPP1R9B, PPP2R2C, PPP2R5B, PPP6R1, PRKAR1B, PRKCG, PRR12, PSD, PTK2B,
PTPN5, RALGDS, RAP1GAP, REXO1, RGS14, RPH3A, RPS6KA4, RUNDC3A, RXRA, SBF1, SBNO2, SCAF1, SCAMP5, SCRIB, SEPTIN5, SGSM2, SH3GLB2, SHANK1, SIN3B, SIRPA, SLC12A9, SLC17A7, SLC22A17, SLC25A22, SLC25A23,
SLC6A17, SLC8A2, SNCB, SNPH, SNRNP70, SOX8, SPOCK2, SPTBN2, SPTBN4, SRCIN1, STMN3, STX1B, SUN2, SYMPK, SYN1, SYNGAP1, SYNGR1, TAF1C, TAOK2, TBKBP1, TEF, THRA, TLE5, TMEM151B, TMEM259,
TMEM94, TNRC18, TOM1L2, TPPP, TSC2, TSC22D4, TSPOAP1, TTBK1, TUBB4A, TUBGCP6, TYK2, ULK1, UNC5A, USF2, VAMP2, WDTC1, ZBTB47, ZBTB7B, ZC3H7B, ZDHHC8, ZER1, ZMIZ2, ZNF316, ZNF865, ZSWIM8
